# Lhx3 (LIM homeobox protein 3)

Organism: Mus musculus
Source: TFLink, small- and large-scale evidence

Targets (2542):
Slc35e3, Arxes1, Tomm20, Mapk8ip1, Scg2, Cyth2, Mid1ip1, Herpud1, Zfp54, Wsb2, Gm10718, Trp53rkb, Agbl4, Dab2ip, Stmn2, Sclt1, Hsdl2, Atxn7l1, Schip1, Gm14410, Ppp6r3, Scand1, Selp, Slc39a8, Eif5a,
Cwc22, Itgb1bp1, Eif1a, Dnajc25, Zeb2, Neurl2, Baalc, Pabpc4, Ctnnd1, Lrriq1, Slc25a14, Tsg101, Alpk1, Gm20696, Pvr, Prr14, Eif4e1b, Maf, Rnaseh2b, Cxcl5, Abr, Ebna1bp2, Tut1, Riok3, Nkain3,
Marcks, Tmem109, Ints14, Trim24, Mrps21, Ubash3a, Purb, Tmem41b, Atg10, Frmd4b, Pusl1, Tmem278, F830045P16Rik, Sae1, Tnk2, Tubb4b, Epb41l4a, Wdr41, Tatdn3, Fam228b, Herc3, Ktn1, Cdc50c, Mitf, Rbm25,
Stim2, Mkrn3, Trmt112, Sfxn5, Cwf19l1, Ttc23, Mn1, Tmx3, Cpb1, Sox4, Dusp23, Smim13, Osgin2, Ptpn3, Vmp1, Il4, Insyn2a, Asph, Nab2, Cdc42bpa, Dnajc7, Tmem275, Atg4b, Lbx1, Trappc2l,
Lpar1, Rps7, Trim25, Tssk6, Abca4, Prrc2a, Htr3b, Zfp40, Osbpl3, Sult2b1, Helt, Avpr1b, Tmeff1, Abcg2, Nhsl1, A130051J06Rik, Eva1b, Raly, Xxylt1, Tbc1d9, Chka, Cyp4b1, Mc4r, Porcn, Gm43720,
Ripor2, Drc11l, Aqp3, Zfp423, Txndc11, Cfap20, Lce3f, Il34, Grwd1, Snapc3, Krtap10-34, Nrl, Gcsh, Lhx9, Ythdf1, Slc19a3, Timeless, Acad10, E4f1, Tex9, Stxbp1, Csrnp3, Nutm1, Nt5c3, Pkdcc,
Akt1s1, Syt16, Gpn3, Plekhg4, Gpr12, Pum1, H3c1, Zfp989, Fam217a, Zfp874b, Rbfox2, Slc39a14, Gm11733, Fig4, Myocd, Ubiad1, Gtf2ird1, Rad54l, Zmiz1, Pde4b, Slco1a4, Rasa1, Rpl10, Suclg1, Tmem260,
Mb21d2, Etfbkmt, Ddx27, Stk39, Nap1l2, Cga, Marf1, Clasp2, Gpam, Amigo1, Slc49a3, Trim23, Uox, Pmepa1, Coro2b, Tbc1d23, Kcnk2, Lrrc42, Entrep2, Hacd4, Col4a3, Crp, Trabd2b, Scn3a, Amer2,
Gpank1, Kcnab1, Alcam, Scaf8, H2bc9, Timm23, Rmnd5a, Tsr2, Etv4, Prdm13, Cdc42ep3, Kcnip4, Slc13a4, Meis3, Tmem65, H2-T23, Arsb, Fuz, Sephs1, Hspa8, Nsmce3, Cdhr18, Ier2, Pdcl3, Fignl1,
Cyb5r1, Tasl2, Lipm, Tspan5, Plekho1, Thra, Slc7a7, Mrpl11, Pdha1, Tceal8, Map7d2, Mfsd2a, Nhlh2, Pold1, Pdcd10, Ndufb4, Camta1, Kif6, Dusp6, Arnt2, Lbh, Ptgr2, Grip1, Tarbp1, H2ac23,
Agk, Borcs6, Inpp1, Msi1, Idi1, Prop1, Ap2a1, Fuca2, Ndufa11, Baz2b, Tmsb4x, Ldlrad3, Actl6a, Zc4h2, Nfam1, Elmo2, Phykpl, Nxf1, Tmem39b, Dipk1a, Sephs2, Klhdc10, Tlx3, Stra6, Plcxd1,
Or52ab7, Gcnt4, Aqp9, Kalrn, Olfm3, Golm1, Ighv1-67, Gsk3a, Nr1h3, Ngef, Ascc3, Sdk1, Pamr1, Syngr3, Rab3gap2, Mns1, Swi5, Esrrg, Josd1, Mrpl48, Setd5, Ago2, Dppa4, Wdr46, Casz1,
Gm28557, Mospd1, Anp32a, Zfp988, Elmo1, Pdia5, Frmpd4, Prlr, Anxa4, Trbj1-7, Dhx32, Hat1, Kntc1, Clec1a, Prex2, Esf1, Lrrc17, Pcdhgc4, Popdc2, Flywch1, Psd3, Ppan, Mid1, Bcas3, Gm12258,
Bard1, Cacnb2, Mob3c, Zfr, Eml2, Krtap3-2, Wdr47, Gm10717, Ndufs7, Deptor, Hnrnph3, Serpine3, Tmem144, Arhgap18, Dkkl1, Gmnc, Kcnv2, Ccnd2, Lrrc15, Hes3, Cnga3, Nbea, H2ax, Slc6a12, Mbnl1,
Cnot12, Asf1b, Tns4, Pex5, Hypk, Cep170, Xrcc6, Eif3h, Cdk9, Idh1, Hnrnpa1, Alyref2, Nfatc3, Gabrg2, Tra2b, Bnip2, Tmcc3, Serpini1, Ift70a1, Stam, Larp4, Itgb1, Pex13, Zfp276, Riiad1,
Cep131, Wdr43, Vbp1, Scamp1, Osbp2, Serpinb8, Angpt1, Skap2, Rbfox3, Vamp2, Gse1, Kif19a, H2-T24, Sik3, Tmf1, Gli2, Chd9, Tox, Anapc10, H2bw2, Tlnrd1, Zfp365, Clca3a2, Vwa8, Aldh4a1,
Gpsm1, Gm10719, Cdyl2, Acp2, Gabarap, Cracd, Cspg5, Pla2g2d, Gmfg, Tdrd7, Sema4b, Rilpl1, Arc, Cyp4x1, Arhgap36, Stxbp6, Kif5c, Cep112, Zkscan5, Gpm6a, Gap43, Ggnbp1, Stag3, Tcerg1, Bbs9,
Emilin1, Hoxb4, Dux, Nemf, Kat6a, Usp1, Dhx8, Gm9996, B9d1, Srp68, Prkar1a, Gxylt2, Primpol, Msrb2, Gsg1, Pkhd1, Arap2, 4930583I09Rik, Clec16a, Sema3a, Ckap2l, Phactr1, Tbce, Noto, Wdr59,
Naa20, Gabpb2, Cdc20b, Phf10, Scfd1, Cmc2, C1galt1c1, Ahdc1, Ppp1r14b, Tagln3, Chn2, Ruvbl1, Usp31, Pik3r4, Phf14, Cdkn2c, Grb14, Mettl15, Ccnt1, Tcf12, Tbpl1, Tmem94, Apbb2, Uvrag, Zfp212,
Cdh2, Tmprss7, Atg2a, Mpdu1, Marchf9, Nsmce4a, Zfp764, Gm10295, Usp34, Klhl15, Usp12, Greb1l, Arhgef33, Auh, Cenpt, Gm12830, Zdhhc24, H2bc27, H2ac13, Scn1a, Ap3m1, Zbtb18, Prrc1, Acvr2b, Mtcl1,
Rufy3, Helz, Tesk2, Aopep, M1ap, Ankrd13a, Meis2, Inpp5f, Tbc1d8b, Atxn2, Fkbp6, Rufy2, Cuedc1, 6430550D23Rik, Bscl2, Lgr4, Nbeal1, Fabp12, Defb50, Gtpbp1, Tbx3, Ppp2r3a, Slc5a6, H4c1, Rhox12,
AB124611, Itprid2, Dennd4b, Blzf1, Trpc4, Ccdc182, Smtnl1, Arsk, Arhgap24, Fbxl3, Slc4a7, Brd4, Cnot11, Ttc29, Abca8b, Slc30a7, Eomes, St3gal5, Tef, Galr3, Camsap2, Mkx, Bmal1, Vkorc1, Bop1,
Ttll9, Lemd1, Tmem119, Cux1, Ip6k2, Lig3, Rnf222, Fip1l1, Brd2, Tcn2, Cpa2, Lin54, Zfp608, Map3k11, Sema4d, Prr5l, Pbld2, Lfng, Wwc1, Macf1, Epha7, Bend4, Fam32a, Ncald, Adh4,
Letm1, Atp6v1h, Zfp3, Cenpn, Lrrtm2, Cntnap2, Tyro3, Coa7, Edaradd, Igf2, Atp11b, Fmnl3, Srp9, Nme7, Tcfl5, Tmem115, Rad51b, Arhgap4, Fmc1, Dhodh, Galnt5, Cenpb, Gata3os, Siglecl2, Ptp4a2,
Gm17535, Plat, Mettl8, Efna1, Acsm2, Cwf19l2, Ppp1r9a, Slc7a11, Mbd3, Rnf8, Shank2, Zfp804a, Rpl23a, Tdrd3, Zfp946, Sp5, Naa15, Ly6g6c, Enpp1, Vldlr, Tut4, Nav2, Gnat3, Prex1, Dhrs3,
Ttll11, Lsr, Aimp1, Mrpl22, Prps1, Pik3cd, Kctd19, Stk38, Zfp268, Nhlh1, Laptm4a, Lman1, Ppp3r1, Lhfpl4, 4931422A03Rik, Nip7, Cuedc2, Ptcd3, Tph1, Hoxb2, Slc39a10, Ubr4, Elmo3, Rbm45, Dlgap1,
Map2k4, Armc3, Cog2, St8sia3, Gm11168, Edn1, Arrdc3, Nf1, Tpt1, Mageb3, Ralgps2, Proz, Cd180, Xpr1, Cald1, AI987944, Pcdhb13, Orc5, Memo1, Retreg3, Ptgs2, Chst3, Cerkl, Zfp534, Plekhm1,
Cep295, Fiz1, Cenpu, Adgrl2, Commd4, Fbrsl1, Zfyve16, Cdpf1, F8a, Ndst4, Lrrn3, Slc10a4-ps, B3glct, Topors, Tia1, Prdm10, Crtap, Gcat, Hsp90b1, Dnaaf11, Rnpc3, Zfhx4, Laptm4b, Lpar6, Slc7a14,
Or1e22, Rapgef6, Rcc1, Ssr3, Gpx1, Capza2, Stxbp3, Or1o1, Celf3, Gm10800, Eloc, Plcb3, Xiap, Cmip, Fhod3, Hinfp, Abcc2, Scn2a, C8b, Ptgds, Lancl1, Kdm8, Galc, Sptan1, Dnah6,
Slc4a4, Pitpnm3, Ston1, Cdk2ap2, Zfp524, Shb, Cryzl2, Lig1, Mcf2, Zfp763, Gucy2e, Jmjd1c, Tedc2, Extl2, Sema6d, Rasl11a, Frem1, Mcc, Rrp36, Zfp945, St3gal6, Zfp382, Baz1a, Lrrc32, Rgs8,
Btla, 1810062G17Rik, Efnb2, Cox7a2, Kyat3, Ube2f, A230072I06Rik, Gm10945, Cdhr1, Slit3, Entpd7, Prkci, Spcs3, Lcor, Exosc10, Dclk1, Pclo, Rbms1, Cnbd2, Zzef1, Ncam1, Clcn3, Prkar2b, Rsph10b, Ctsa,
Fubp3, Gas1, Scg3, Vdac2, Nebl, Wdr17, Defb2, Use1, Rps29, Cacna2d4, Mgst3, Adgrv1, Selenos, Parva, Map2k7, Krtap24-1, Ctbp2, Zfp593, Flvcr1, Ptprz1, Tnnt1, Ranbp9, Rasa4, Aff4, Dnase2b,
Tmco6, Galnt1, Gsc, Faim2, Ermn, Kif21b, Vcp, Myo10, Sez6, Trim36, Ywhae, Ier3ip1, Eda, Hif1a, Entpd1, Dnaaf19, Gcc2, Stoml2, Aff1, Rcor1, Trappc13, Armcx3, Shroom3, Iqsec1, Slc11a2,
Dlc1, Dnajc1, Adnp, Slc2a5, Exosc1, Adtrp, Pnma8a, Polr2m, 3110021N24Rik, Pgp, Atp6v0a1, Upb1, Uqcrh, Dcaf15, Minar1, Slc25a29, Sh3kbp1, Tob1, Drosha, Pgk1, Tnrc18, Crem, Pxylp1, Tbcd, Pik3c3,
Jazf1, Vps11, Churc1, Ccni, Plaat3, Ube2j1, Slc29a1, Mapk9, Spata17, Dcbld2, Rdh11, D3Ertd751e, Zranb1, Etl4, Gtf3c6, Cdh18, Rps6kb1, Cep126, Ptk7, Anapc15, Grb2, Gm11077, Nek3, Psmc4, Clvs2,
Slc37a3, Srsf7, Scd4, Ints4, Zfp691, Tmcc1, Pak5, Dnm1, Ccdc12, Apela, Foxb1, Wwp2, St18, Vmac, Mest, Mlx, Vkorc1l1, Epb41l2, Habp4, Timm17a, Nfatc4, Zfp719, Rraga, Pcnx3, Elapor2,
Otud4, Ccnjl, Agrp, Plekha1, H2-Q7, Ccl25, H2-Eb1, Mynn, Atn1, Klhl24, Pcgf1, Mrnip, Zbtb35, Ticam1, Trpm2, Txnl1, Csnk2b, Celf1, Rxrg, Ablim1, Pcsk1n, Kdm2b, Wdr37, Lrpap1, Txndc2,
Mllt3, Impg2, Gjc1, Rgs6, Gm21738, Klhl13, Cfap57, H2-Q4, Nsfl1c, Alg13, Gcg, Aicda, Fbxo22, Suds3, Cntf, Sgpp1, Gbf1, Degs1, Nipsnap3a, Manbal, Adamtsl1, Pcnx2, Sptlc2, Rfx4, Cp,
Zfp609, Acad12, Paqr8, Zfp663, Unc93b1, Ccdc39, Abhd17a, Lmbrd1, Mpc2, Setd1b, Trbj1-5, Cfap210, Bace2, Creld1, Iapp, Smim19, Nrg4, Vma21, Ipcef1, Crebrf, Jmjd8, Afp, Rtcb, Cd2bp2, Cxcl17,
Prl2c3, Gatad1, Trim71, Per1, Scn10a, Gpd2, Pcdhb9, Cpn1, Acp3, Ube2h, Med16, Insl6, Ush2a, Selenoh, Col6a6, Stac, Igsf3, Fam98a, Vps37b, Yif1a, Atp6v1e2, Mtus1, Ank3, Nqo2, Mef2c,
Rrm2, Dus4l, Pdap1, Gtf3a, Stk33, Tssc4, Pla2g5, Mtx2, Epha5, Ttc39a, Zfp281, Hjurp, H2-T10, Nle1, Gnpnat1, Pfkfb4, Efcab3, Trbj1-6, Gmeb2, Rplp0, Gpr107, Asap1, Exoc1l, Ttc39d, Zfp326,
Nrbp1, Rcan2, Tex2, Magi3, Rtf1, Gzmk, Mindy3, Or4k52, Tmem135, Pls1, Nr2f1, Stat3, Fryl, Rdm1, Ak9, Ferd3l, St7, Gnat2, Ypel1, Tamm41, Ythdc1, A930004D18Rik, Lrrc8c, Med11, Plp2,
Rangap1, Zfp598, Tmod1, Cyth1, Ptpa, Scml4, Ywhab, Shf, Sgf29, Rcc2, Znhit3, Rrp1b, Cntn6, Gopc, Mtnd2, Tnfaip8, Nudt7, Lta4h, Rhog, Kdm7a, Fndc5, Kctd18, Dusp4, Mast4, Cdk5,
Vgll4, Htra3, Rnf220, Phox2b, Asb1, Dab1, Arhgap23, Syvn1, Sapcd1, Ccnd1, Usp39, Nfasc, Defb11, Zbtb24, Hnrnpab, Tom1l1, Prpf40b, Inpp4b, Lpcat3, Naaa, Ramp2, Nol4, Zfp981, Wdr18, Taar8a,
H2bc7, Gm4791, Sel1l3, Maea, Pex19, Gata4, Zmat4, Pym1, Tlr1, Ndufab1, Edem1, Dph1, Yipf5, Rgmb, Lrsam1, Tbx18, Stard13, Zmym4, Marchf8, Ssbp3, Uck2, Sf3a2, Rgs17, Prkdc, Cdk19,
Aars2, Lrrc4b, Fam110b, Bag4, Polr2a, Morn4, Alg14, Tefm, Tnik, Ankrd10, Pcdhb12, Adm, Pnn, Gm14137, Cd200r1, Gnai3, Cfap251, Sh3bp5l, Opa3, Tceanc, Sdha, Tpi1, Cc2d2a, Dhps, Eif4e3,
Inhba, Tmem165, Tdg, Astl, Uqcrfs1, Ggps1, Zdhhc17, Cracdl, Slain2, Sh3bgrl, Ca3, Clk4, Osbp, Pcmtd1, Gm10801, Zc3hc1, Depdc1b, Haus2, Add3, Zfp521, Aplnr, Zfp473, Gem, Gnptab, Gm10959,
Iars2, Zfp998, Pus10, Adamtsl2, Nexn, Csnk1a1, Zfp971, Aste1, Ubap1l, Trmt1, Fbxl15, Arl4c, Dynll2, Dcaf6, Ppp1r11, Zfp292, Ireb2, Zfp260, Ddx47, Atxn1, Cdh12, Ccar1, Acsl6, Samsn1, Gm15217,
Actr3, Polrmt, Cyb5d2, Rusf1, Foxp2, Lbhd1, Cyc1, Top3b, Pcbp3, Ms4a20, Npc1, Chd2, Acsf3, Snx4, Gabrr3, Arhgap12, H2ac7, Pcbp4, Gnl1, Col9a2, Gpat4, Fbxo36, Bmp4, Cdca7l, Runx1t1,
Ints2, Cdh20, Pcca, Blmh, Ncoa2, Arid3c, Tex21, Scube3, Six2, Fanci, Slc4a8, Cox20, Kctd1, Agfg2, Tmem67, Tcp1, Got2, Nol4l, Pphln1, Slit2, Lamp5, Elp5, Dgkz, Ubxn8, Ccnj,
Parp3, Anks3, Gm1604b, Mtnd6, Clic4, Lmo1, Pcdh15, Hhla1, Ankle1, Eya2, Mrrf, Sgcz, Fam149a, Prkrip1, Gbx1, Fzd2, Rps6kb2, Pigg, Igf2bp3, 4933427I04Rik, Eml1, Cables1, Mks1, Shc4, E030030I06Rik,
Arid1a, Mfn1, Pfdn6, Or1o11, Txndc9, Cct4, H2ac4, Ing3, Rapgef2, Mlip, Anxa5, 4930402K13Rik, Ido1, Dpf3, H2ac15, Apbb1, Lypd1, Acaca, Arid4a, Alkbh5, Fbxo16, Wdr95, Med25, Tspyl2, Mybphl,
Slc22a21, Pde4d, Trbj1-4, Hvcn1, Camk1d, Sdhaf4, Zfp1003, Rexo1, Gm10722, Farsa, Veph1, Samd7, Gm21974, Hist1h2ap, Hdhd2, Urgcp, Mecom, Mindy2, Chmp6, Gng7, Lce6a, Vipr2, Tm4sf4, Ryr2, Prom1,
Psd4, Cln5, Ncoa4, Prkar2a, Or4f15, Ptges3l, Slc10a6, Rsph4a, 3300002I08Rik, Clip3, Zfp960, Nopchap1, Tmem81, Sass6, Smarca4, Cytip, Hint3, Macrod2, Zfp687, Phc2, Zc2hc1a, Zfp354c, Zfyve26, Atp13a4, Chaf1a,
Ctdspl, Lamtor3, Ap3d1, Als2, Slc9a2, Vangl2, Kcnk10, Gmpr2, Gm49486, Mta3, Farsb, Tbx6, Zfp990, Dclk2, Lrrc4c, Rps16, Sertad2, Itgav, Zbtb49, Epb41l1, Eya1, Knl1, Pcbd2, Dnah9, Cass4,
Llgl2, Iigp1, Sumf2, Mtln, Nr4a3, Gucy2g, Tsga10, Aggf1, Dlg3, Madd, Zfp462, Dusp16, Rffl, Cpsf1, Cpeb1, Arnt, Sntg1, Gm27029, Cd247, Zscan2, Shoc2, 2310079G19Rik, Mknk2, Abce1, Pkn2,
Rpia, Txn1, Gm10720, Irak3, Tgfb2, Mcm7, Nudt1, Mvb12b, Lrp2bp, Cmtr1, Zfp984, Myo1b, Otub2, Gm11146, Tmem229b, H2ac6, Galnt13, Asb4, Smg6, Slc18a1, Frzb, Rorb, Prkab2, Mta2, Pah,
Pdyn, Paics, Mipol1, Pdgfra, Tuba1b, Myog, Dlx1, Zfp995, Hormad2, Ptprg, Sumo2, Commd1, Rptor, Tpr, Cdr2, Kcnh6, Smagp, Tcim, Dctn2, Ecm2, Zcchc24, Psmd7, Pomc, Pfkfb3, Atp5me,
Klhl5, Ntng1, Pfn4, Cdk6, 1700056E22Rik, Isl2, Sorbs2, Kazn, Cnn3, Srpk1, Lsm6, Slc46a3, Sh3gl1, Dstn, Rundc1, Cpsf3, Gm10645, Sox6, Parg, Hoxb1, Vwa3a, Ddc, Tpp1, Sulf2, Pdlim1,
Slc31a1, Ntm, Plekhg2, Gli1, Ube2q1, Fbln5, Itgbl1, Eif4e, Prkd3, Cbln2, Zfp667, Hmg20b, Atxn7, Pdzd2, Impdh2, Elk1, Nedd8, Psat1, Kcnj13, Ralgps1, Adck2, Mpig6b, Copa, Lmo3, Dct,
Ctcf, Otop3, Fh1, Nuggc, Sdccag8, Sema6a, Sdad1, Tmem232, Tpcn2, Odf2, Samd4, Dmac2l, Snx9, Pemt, Homer1, Rbm43, Fyn, Bhmt, Zc3h10, Rpl39, Aloxe3, Atr, Ehf, Taok1, H2bc4,
Asic5, Mogat1, Dnaaf2, Prpf39, Diaph2, Fam216a, Il4ra, Atp8b2, Trex1, Tnr, Pam, Patj, Zfp712, H2ac11, Sulf1, Kctd15, Ets2, Zfp715, Cit, Skida1, Tma7, Optc, Zmynd11, Kmt2a, Pik3c2g,
Zfp867, Prkcd, Foxa2, Kif18b, Pitx1, Rps3, Arhgap26, Wnt8b, Nudt5, Rnf43, Clk1, Garin3, Stradb, Lgi4, Stard3, 4930404H24Rik, Prpf18, Prickle1, Pde4c, Wnk3, Zdhhc18, Lrrtm4, Kctd13, Pou2f1, Dnmt3a,
Galk2, Hrk, Dpysl3, Neurod1, Trim2, Actr5, Tln2, Bex1, Ift70b, Gne, Crx, Zfp532, Myl12a, Brinp2, Prkcq, Qtgal, Xylt1, Ms4a14, Chodl, Aanat, Ptpn9, Rhoq, Derl1, Cnpy1, Mt-Cyb,
Akr1e1, Scarb2, Eef1akmt1, Nr2e1, Ap3m2, Stard3nl, Ppip5k1, Cdk14, Trpm1, Pigx, Glrx2, Wdr31, Ndufb2, Vps9d1, Cdk10, Tafa1, Sft2d1, Krt23, Gba1, Gm973, Zdhhc21, Cdc25a, Ptp4a1, Sptbn1, Camk2a,
Acacb, Palld, Sfmbt1, Pax6, AW551984, Tbcel, Spx, Tmem167b, Gm42791, Spint1, Bcl2l14, Thap4, Bltp3a, Ergic3, S100a16, Lsm12, Nfe2l3, Btf3l4, Lix1, Mak16, Mphosph6, Prpsap1, Hacl1, Eif3f, Tmem222,
Bmf, Ints6, Dpp6, Tubgcp6, Prr3, Fbxo31, Trappc10, Mcub, Cd38, Lrpprc, Cast, H2ac8, Ing2, Rsl24d1, Il1rapl2, Dcun1d3, Sco1, Map3k9, Bcam, Tpgs2, Msx2, Glra3, Slc1a1, Lingo2, Atp9b,
Ubald2, Cibar2, Lats2, Ddrgk1, Tardbp, Slc4a2, Lrrc57, Ndnf, Pdzrn4, Ppp1r16b, Aqp4, Slc6a5, Ccm2, Slc12a8, Rita1, Jrk, Mtf2, Tcea1, Hexim1, Trpm8, Ppp2r2b, Ephx2, Rs1, Rps2, Alg9,
Tmem9, Ipo8, Stac2, Gm6133, Mamdc4, Ndel1, Msl3l2, Dynlt1, Pcdhb8, Fxr2, Rtkn2, Kpna7, Gpc2, Cdca3, Yeats4, Gtf2i, Gm10715, Terf1, Snx16, Hnrnpl, Med6, Senp5, Chrna9, Bnc2, Zfp182,
Mtrex, Hnrnph1, Rnf41, Acot9, Slc9a4, Or13ae2, Zbtb40, Sema5b, Gltp, Srl, Map3k5, Rbm15b, Skic3, Asb3, Plaa, Prdx5, Osr2, 2310033P09Rik, Lin28b, Mobp, Gm21411, Ndufaf1, Parp2, Atg5lrt, Cyrib,
Cbx5, Atf7ip, Ddx52, Cxxc4, Ano6, Tbc1d17, Ap4m1, Tfdp2, Dap, Mrpl19, Csnk1g2, Myt1, Mcm4, Slc31a2, Sfswap, P4ha2, Prtg, Ldlr, Slc12a2, Emx2, Kbtbd7, Gm26620, Rnf135, Pop7, Slc6a20a,
Gm527, Abhd3, Lman2l, Ahctf1, Egflam, Rarb, Cab39l, Acap1, Slc8b1, Cped1, Zfp106, Emc4, Ndufc2, Shroom2, Ptpn18, Nfyc, Vwc2, Bbs2, Omt2a, Frmd5, Vrtn, Dffa, Camk2d, Mms22l, Mtco1,
Slc25a10, Snap91, Cyb561d2, Rbm44, Padi2, Tirap, Zfp345, Il18rap, Castor2, Ubxn4, Ccdc90b, Kdm4c, Pex6, Srgap2, Cdkal1, Git2, Setd3, Bcat1, Egf, H2bc1, Slc22a17, Vwf, Lrrc4, Tubg1, Arxes2,
Jarid2, Ppm1d, Septin2, Fam117a, Tle4, Unc13b, Clic1, Phlpp1, Fndc8, Cdca7, Rb1, Marchf7, Cyria, Mapk3, Trmt11, Hmces, Ano10, Fbxo27, Cry1, Kcnc1, Tnfaip8l2, Il6st, Ap2m1, Slc12a9, Tmcc2,
Cd68, Mthfd1, Dennd2c, Hdac9, Dll3, Slx9, Btn2a2, Dxo, Arhgef10l, Lhfpl2, Ctif, Pin1, Mrps18b, Cdc20, Trp53inp2, Nabp2, Th, Myh3, Acp6, Rab5b, Rfx3, Pogz, Ttc8, Asb7, Map2k6,
Tsc22d1, Gm5113, Sst, Them5, Tbc1d14, Gm14325, Pabpc1l, Zfp385b, Slc15a2, Tmprss5, Rhbdf2, Zbtb11, Zc3h7a, Rex1bd, Luc7l2, Pacrgl, Fry, Msrb3, Rgs13, Gja5, Dyrk3, Commd1b, Tle3, Postn, Ampd3,
Gm19684, Eif2b4, Tub, Dennd4a, Rai14, Lhx2, Pxmp4, Slc12a6, Nkx3-2, Ttc39b, Fam20a, Nup42, Zfp672, Adprhl1, Rhobtb3, Gna14, Ppip5k2, 2610021A01Rik, Zfp703, Tbck, Zbtb12, Slc38a10, Dcdc2a, Lemd2, Pramex1,
Mlc1, Pitx2, Naa10, R3hdm1, Gm20503, Bdnf, Ptgfrn, Trim3, Rprd2, Stxbp5, Elavl1, Slc22a8, Dlgap2, Neurog1, Unkl, Nectin3, Nrep, Acvr1, Lmo4, Arhgef7, Alkbh8, Hadha, Pakap, Itgb5, Tmem163,
Cngb3, Cdk8, Utp20, Aftph, Atp2b4, Jade1, Prorp, Galnt2, Lgr5, Fabp3, Zfp583, Smarce1, Dcp1b, Reps2, Pfkm, Btd, Gm17349, Tcf4, Rnf44, Hnrnpd, Kif26a, Ift38, Arid4b, Nap1l1, Ssu72,
Rasal2, Rc3h1, Mospd3, Dcx, Zfp536, Ascl4, Rbbp6, Zwint, Mro, Bco1, Hps3, Tbc1d10b, Def8, Mpzl1, H2ac25, Nt5el, Tmed6, Epb41l3, Uts2b, Polr2j, Shq1, Grk4, Arhgap6, Dst, Clec12b,
Etv5, Ccdc186, Septin9, Gramd1b, Rab3ip, Zfp65, Bbip1, Slc23a4, Iqgap2, Pum2, Nucks1, Wdr44, Spp2, Foxk2, Phactr2, Chp1, Tmed7, Slc15a4, Sh2d5, Tmc5, Cdnf, Qser1, Srsf11, Cbr4, Chmp4b,
Cops4, Fahd2a, Adprm, Cep128, Mrps33, Rps12, Usp46, Ebf1, Dnase2a, Mtus2, Tcf7l2, Prmt3, Rpn2, Kcnj16, Hrnr, Fbf1, Slc10a4, Epcam, Katnip, Endod1, Pop4, Magi2, Polr3k, Dnah14, Tnfsfm13,
Grin1, Kctd12, Bloc1s6, Tfeb, Ccdc171, Ezh2, Septin11, P4ha1, Dbndd1, Pdlim3, Spata31e2, Samd12, Serinc4, Efemp2, Myl4, Adsl, Bahcc1, Phospho2, Ankrd50, Kmt2b, Kti12, Cog3, Defb10, Trp53i13, Reep3,
Mttp, Apol6, D630039A03Rik, Zfp652, Nr2c2, Dmrta2, Igbp1b, H2ac22, Bach2, F2rl2, D7Ertd443e, Cspp1, Rps6, Atp4a, Rpl37, Ppt1, Cdk5rap2, Slc25a25, Cyp2b10, Zfp37, Ldb1, Nox4, Tmem223, Esyt1, Kdm1a,
Angpt2, Pfn2, Zfp811, Rgs21, Emc7, Sall4, Akt2, Medag, Foxp1, Trim17, Mpzl3, Fdxr, Gnb1, Hsd17b2, Atp5f1a, Gscdt, Rbpms, Nprl2, Krt222, Cxcl10, Kat2b, Acy3, Ash2l, Surf6, Vma22,
Nfs1, Myt1l, Mxd3, Sirpa, Dph7, Pmpcb, Gpc6, Sybu, Gm28374, Amacr, Arid3a, Mtnd5, Lars1, Gtf3c5, Wasf2, Ank2, Cyp4f18, Ppp1r10, Wdr35, Ralgapa2, Gm7008, Fggy, Ifnk, Tac1, Tnfsf12,
Ephx4, 1600014C23Rik, Trpv2, Nbdy, Pnpla8, Or5an11, Ncstn, Clcn5, Med19, Zfp985, Pskh1, Snrpc, Prss3, Bod1l, Arhgap28, Pbld1, Nr6a1, Rasgef1c, Tenm3, Atp6v1f, Nat8f4, Rps27a, Arhgap11a, Kptn, Senp1,
Mtco2, R3hdm2, Jph1, Mff, Sfi1, Rhebl1, Pcdha6, Pop5, Ddx56, Kcng4, Ap5s1, Sod2, Gspt2, Trim44, Sema3e, Dynlt5, Cobll1, Zbtb20, Tst, Nras, Has2, Snd1, Bsdc1, Gpatch2, Txnrd1,
Hoxa2, Fbxo3, Dcun1d2, Lum, Cntn1, Mrps23, Ogfr, Nufip2, Cdcp2, Tns3, Ptk2b, Emp1, Ndufc1, Acyp1, Grap2, Tpd52, Ranbp6, Fah, Glud1, Adrm1, Mtmr12, Usp48, Ttc33, Mgat5b, Sec31a,
Plcd4, Arl5b, Zswim9, Smarcad1, Phyhipl, Taf5, Arhgap32, Dpm1, Traf7, Fabp7, Npr1, Traj31, Ccdc177, Krt6a, Eps15, Ufl1, Adarb2, Mrps22, Adamts9, Epc1, Gnas, Prkg1, Rnaseh2c, Morc3, Sacs,
Tox2, Gm10644, Omg, C7, Mdm4, Taf12, Kcna1, Otx1, Lamtor1, Pde1a, Tbc1d19, Rnf130, Lmna, Imp4, Pld1, Hax1, H2ac1, Rbm4b, Zfp143, Agpat3, Slbp, Ddx31, Hnrnpdl, Igkv2-137, Bambi,
Ppm1k, Disp1, Ppm1l, Ankrd44, Ncf4, Hspa14, Gpcpd1, Thsd7a, Klhl36, Sypl2, Supt20, Nxpe2, Acat2, Airim, Atp5mc1, Ppm1h, Get3, Emid1, Smurf2, Rpl11, Tmem198b, Ssr2, Golga7, Kmt5c, Gm20715,
Sipa1l3, Erc1, Trp53bp1, Icosl, Evl, Wbp11, Dync1li2, Ubap2, Srpra, Phf21b, Mrps10, Chrna4, Cdh10, Pml, Zbtb9, Mapk8, Dmd, Mcts1, Tph2, Arl2, Wdr91, Axin2, Cdc123, Tsacc, Nsmaf,
Rrp9, Usp5, Itprid1, H3c2, Zfp708, Ttc32, Cul2, D130043K22Rik, Commd3, Eapp, Sorcs2, Smu1, Slc4a1ap, Josd2, Cacng4, Nars1, Polg, Slc6a8, Pdzrn3, Rsrp1, Ints5, Enpp3, Syne2, Cyb561a3, Ppa2,
Vdac1, Clcn7, Ffar2, Pacsin3, Hps5, Meis1, Pxt1, Ccng1, Zfp207, Adcy3, Nbas, Vrk3, Arfgap2, Slc2a1, Lrig1, Carf, Naa35, Nomo1, Cmklr2, Htr1d, Rpl7, Lpgat1, Stx18, Kcnu1, Snx17,
Lrba, Cipc, Kif2a, Clhc1, Chd7, Homer2, Gnb3, Cish, Etv1, Vmn1r77, Unc45b, Nup35, Cdk4, Dennd1b, Ghitm, Zw10, Mpp3, Thsd4, Urm1, Rfk, Pcdhb11, Dusp12, Gng2, Fgd4, Dcun1d4,
Gapvd1, Chn1, Slc16a3, Trp73, Rad51ap2, Leng8, Tsen54, Krt2, Csf1, Rbm42, Rap1b, Cplx4, Megf8, Tnfsf18, Ctsd, Cryba2, Slc37a4, Trim65, Tmem242, Msh2, Tbr1, Lhx4, Sox12, Mrpl15, Dnajc13,
Carmil1, Snrnp70, Pbx2, Smad2, Nyap2, Btbd9, Fkbp14, Slc25a40, Kif17, Cep57l1, Krt75, Gspt1, Rpf1, Tpbg, Cox8a, Mmp14, Mknk1, Trgv7, Hace1, Selenop, Ppp1r8, Enkd1, Ankrd40, Pard3, Zmynd8,
Ifitm1, Dbnl, Mpst, Rps10, Kxd1, Gas7, Dipk1b, Ssrp1, 5530401A14Rik, Hoga1, Slc17a8, Smpd3, Neu4, Por, Zc3h8, Pcdh18, Capn12, Chmp5, Pick1, Cradd, Pkia, Doc2a, Rdh10, Trdn, Acap3,
Itsn1, Sh3glb2, Spag9, Faim, Isca1, Tbc1d4, Pkn1, Spns1, Fkbpl, Ccdc127, Clba1, Cpped1, Cct3, Vps33a, Rbm19, Marveld2, Dmap1, Optn, Pigt, Sidt1, Cacna1b, Fscn1, Bcar3, Rgs7bp, Dnajb4,
Tufm, Hsf1, Smyd3, Dnpep, Abhd13, Peli3, Scg5, Fbxw7, F8, Armcx1, Sval1, Aldh1a2, Rnase9, Aspm, Bag1, Apip, Il17d, Ppp1r1c, Lrrc43, Bcl9, Ankrd22, Aspa, Rps5, Lrrc41, Tanc1,
Ocln, Alpk2, Aktip, Atp6v0d1, Plxdc2, Pla2g7, Supt7l, Ddx54, Akap6, Tdrkh, Evi5l, Psd, Zc3h18, Kdsr, Msantd1, Gip, Cdca8
